Gene list: MP_ABNORMAL_CRANIAL_FORAMEN_MORPHOLOGY
Species: Mus musculus
Database: MSigDB 2026.2.Mm, Mammalian Phenotype Ontology
Description: any structural anomaly of any of the openings or orifices (foramina) in the skull through which cranial nerves, arteries, veins and other structures pass into and out of the cranium
Exact source: MP:0030310

Members (35):
4933434E20Rik, Actn4, Ank, Chd7, Chtop, D930028M14Rik, Dbn1, Enpp1, Fgfr1, Fgfr3, Fgfrl1, Fign, Foxc1, Foxf2, Gas1, Gja1, H13, Hoxa2, Idua, Ltbp3, Mn1, Nsun2, Ostm1, Pax8, Pbx1,
Pou3f4, Prrc2b, Pth1r, Rarb, Rarg, Rpl38, Sh3pxd2a, Tbx15, Tmem53, Tnfsf11
